Organism: Homo sapiens
Source: miEAA, miRPathDB KEGG mature

microRNAs (6):
hsa-miR-5590-5p, hsa-miR-4659a-5p, hsa-miR-4999-5p, hsa-miR-941, hsa-miR-4659b-5p, hsa-miR-3142

microRNA set: Salivary secretion
